GO0071371 cellular response to gonadotropin stimulus
Mus musculus, miEAA, miRWalk GO mature

microRNAs (4):
- mmu-miR-124-3p
- mmu-miR-181a-5p
- mmu-miR-1a-3p
- mmu-miR-503-5p
